Organism: Caenorhabditis elegans
Source: WormBase anatomy annotations

Genes expressed here (1):
- hlh-8 (Twist-related protein): WBPaper00041419

Further genes annotated to more specific terms (1):
unc-53

Structure: uterine muscle, type 1
one type of uterine muscle.
Identifier: WBbt:0006915
Parent terms: is a uterine muscle
Child terms with annotated genes: um1 (1); um1 (1); um1 (1); um1 (1)
